Organism: Arabidopsis thaliana
Source: Gene Ontology annotations
Aspect: molecular function
Evidence codes: IBA biological aspect of ancestor; IGI genetic interaction; IMP mutant phenotype

Genes annotated directly (4):
- AAP1 (amino acid permease 1): enables, IMP PMID:25005136
- ProT3 (proline transporter 3): enables, IGI with SGD:S000001747, SGD:S000002369, SGD:S000005875 PMID:15618414; IBA
- PROT2 (proline transporter 2): enables, IGI with SGD:S000001747, SGD:S000002369, SGD:S000005875 PMID:8776904; IBA
- PROT1 (proline transporter 1): enables, IGI with SGD:S000001747, SGD:S000002369, SGD:S000005875 PMID:8776904; IBA

GO term: L-proline transmembrane transporter activity
Enables the transfer of L-proline from one side of a membrane to the other. L-proline is pyrrolidine-2-carboxylic acid.
Identifier: GO:0015193
Parent terms: is a neutral L-amino acid transmembrane transporter activity; is a L-amino acid transmembrane transporter activity
